Bardet-Biedl syndrome 1
Xenopus laevis, Alliance of Genome Resources disease annotations

A Bardet-Biedl syndrome that has material basis in homozygous mutation in the BBS1 gene on chromosome 11q13.

Identifier: DOID:0110123
Synonyms: Bardet-Biedl syndrome type 1; BBS1; BBS1-RELATED CILIOPATHY; BBS1-RELATED CONDITION
Parent terms: is a Bardet-Biedl syndrome
Evidence codes: IEA electronic annotation

Associated genes (3):
- arl6.L (ARF like GTPase 6 L homeolog): implicated via orthology, IEA based on ARL6 (Hsa)
- bbs1.L (Bardet-Biedl syndrome 1 L homeolog): implicated via orthology, IEA based on BBS1 (Hsa)
- ccdc28b.L (coiled-coil domain containing 28B L homeolog): implicated via orthology, IEA based on CCDC28B (Hsa)
